Decreased activity of the pyruvate dehydrogenase complex
Homo sapiens, Human Phenotype Ontology gene annotations

Identifier: HP:0002928
Synonyms: Decreased activity of the PDH complex; Pyruvate dehydrogenase complex deficiency
Parent terms: is a Abnormality of mitochondrial metabolism

Genes with this phenotype in their diseases (13):
- GLRX5 (glutaredoxin 5): Childhood-onset spasticity with hyperglycinemia (ORPHA:401866, frequent); spasticity-ataxia-gait anomalies syndrome (OMIM:616859)
- PDHX (pyruvate dehydrogenase complex component X): pyruvate dehydrogenase E3-binding protein deficiency (OMIM:245349); Pyruvate dehydrogenase E3-binding protein deficiency (ORPHA:255182, frequent)
- LIAS (lipoic acid synthetase): lipoic acid synthetase deficiency (OMIM:614462, 1/1)
- ECHS1 (enoyl-CoA hydratase, short chain 1): mitochondrial short-chain Enoyl-Coa hydratase 1 deficiency (OMIM:616277, 2/2)
- PDHA1 (pyruvate dehydrogenase E1 subunit alpha 1): pyruvate dehydrogenase E1-alpha deficiency (OMIM:312170, 2/2)
- PDHB (pyruvate dehydrogenase E1 subunit beta): Pyruvate dehydrogenase E1-beta deficiency (ORPHA:255138, frequent)
- BOLA3 (bolA family member 3): Multiple mitochondrial dysfunctions syndrome type 2 (ORPHA:401874, frequent); multiple mitochondrial dysfunctions syndrome 2 (OMIM:614299, 1/1)
- PDP1 (pyruvate dehydrogenase phosphatase catalytic subunit 1): pyruvate dehydrogenase phosphatase deficiency (OMIM:608782, 2/2); Pyruvate dehydrogenase phosphatase deficiency (ORPHA:79246, very frequent)
- IARS2 (isoleucyl-tRNA synthetase 2, mitochondrial): Leigh syndrome (ORPHA:506, frequent)
- DLAT (dihydrolipoamide S-acetyltransferase): pyruvate dehydrogenase E2 deficiency (OMIM:245348)
- SLC39A8 (solute carrier family 39 member 8): SLC39A8-CDG (ORPHA:468699, occasional)
- NFU1 (NFU1 iron-sulfur cluster scaffold): Multiple mitochondrial dysfunctions syndrome type 1 (ORPHA:401869, frequent)
- MRPL39 (mitochondrial ribosomal protein L39): combined oxidative phosphorylation deficiency 59 (OMIM:620646, 1/2)
